Organism: Mus musculus
Source: MSigDB 2026.2.Mm, Mammalian Phenotype Ontology

Members (97):
- Abca1 (ATP-binding cassette, sub-family A member 1)
- Adipor2 (adiponectin receptor 2)
- Ahr (aryl-hydrocarbon receptor)
- Akt1 (Akt serine/threonine kinase 1)
- Alkbh1 (alkB homolog 1, histone H2A dioxygenase)
- Alms1 (ALMS1, centrosome and basal body associated)
- Amhr2 (anti-Mullerian hormone type 2 receptor)
- Ankrd31 (ankyrin repeat domain 31)
- Arid5b (AT-rich interaction domain 5B)
- Aspm (abnormal spindle microtubule assembly)
- Atm (ataxia telangiectasia mutated)
- B4galnt1 (beta-1,4-N-acetyl-galactosaminyl transferase 1)
- Bmp4 (bone morphogenetic protein 4)
- Bmp8a (bone morphogenetic protein 8a)
- Bmp8b (bone morphogenetic protein 8b)
- Bmyc (brain expressed myelocytomatosis oncogene)
- Camk4 (calcium/calmodulin-dependent protein kinase IV)
- Cdc14a (CDC14 cell division cycle 14A)
- Clcn2 (chloride channel, voltage-sensitive 2)
- Clec4a2 (C-type lectin domain family 4, member a2)
- Cnot7 (CCR4-NOT transcription complex, subunit 7)
- Dcun1d1 (defective in cullin neddylation 1 domain containing 1)
- Dnaja1 (DnaJ heat shock protein family (Hsp40) member A1)
- E2f1 (E2F transcription factor 1)
- Ehd1 (EH-domain containing 1)
- Esr1 (estrogen receptor 1 (alpha))
- Faap20 (Fanconi anemia core complex associated protein 20)
- Fanca (Fanconi anemia, complementation group A)
- Fancb (Fanconi anemia, complementation group B)
- Fancc (Fanconi anemia, complementation group C)
- Fanci (Fanconi anemia, complementation group I)
- Fancm (Fanconi anemia, complementation group M)
- Foxa3 (forkhead box A3)
- Hip1 (huntingtin interacting protein 1)
- Hormad1 (HORMA domain containing 1)
- Hoxa10 (homeobox A10)
- Hsd17b4 (hydroxysteroid (17-beta) dehydrogenase 4)
- Ing2 (inhibitor of growth family, member 2)
- Kcnj6 (potassium inwardly-rectifying channel, subfamily J, member 6)
- Kif18a (kinesin family member 18A)
- Kiss1r (KISS1 receptor)
- M1ap (meiosis 1 associated protein)
- Mad2l2 (MAD2 mitotic arrest deficient-like 2)
- Mettl5 (methyltransferase 5, N6-adenosine)
- Mgat5b (mannoside acetylglucosaminyltransferase 5, isoenzyme B)
- Mir202 (microRNA 202)
- Mov10l1 (Mov10 like RISC complex RNA helicase 1)
- Nf1 (neurofibromin 1)
- Nfe2l2 (nuclear factor, erythroid derived 2, like 2)
- Nhlh2 (nescient helix loop helix 2)
- Npc1 (NPC intracellular cholesterol transporter 1)
- Nr0b1 (nuclear receptor subfamily 0, group B, member 1)
- Nr2c2 (nuclear receptor subfamily 2, group C, member 2)
- Nr5a1 (nuclear receptor subfamily 5, group A, member 1)
- Nup210l (nucleoporin 210-like)
- Orai1 (ORAI calcium release-activated calcium modulator 1)
- Ovol1 (ovo like zinc finger 1)
- Pcyt1b (phosphate cytidylyltransferase 1, choline, beta isoform)
- Pin1 (peptidyl-prolyl cis/trans isomerase, NIMA-interacting 1)
- Pold3 (polymerase (DNA-directed), delta 3, accessory subunit)
- Polg (polymerase (DNA directed), gamma)
- Ppm1d (protein phosphatase 1D magnesium-dependent, delta isoform)
- Pum2 (pumilio RNA-binding family member 2)
- Rad18 (RAD18 E3 ubiquitin protein ligase)
- Ranbp9 (RAN binding protein 9)
- Rara (retinoic acid receptor, alpha)
- Ret (ret proto-oncogene)
- Rnf216 (ring finger protein 216)
- Rnf8 (ring finger protein 8)
- Rxrb (retinoid X receptor beta)
- Safb (scaffold attachment factor B)
- Sgms1 (sphingomyelin synthase 1)
- Six5 (sine oculis-related homeobox 5)
- Spag16 (sperm associated antigen 16)
- Spast (spastin)
- Taf4b (TATA-box binding protein associated factor 4b)
- Tasp1 (taspase, threonine aspartase 1)
- Tbpl1 (TATA box binding protein-like 1)
- Thap4 (THAP domain containing 4)
- Tinf2 (Terf1 (TRF1)-interacting nuclear factor 2)
- Tmem203 (transmembrane protein 203)
- Tsn (translin)
- Tssk3 (testis-specific serine kinase 3)
- Tubb4b (tubulin, beta 4B class IVB)
- Ube2w (ubiquitin-conjugating enzyme E2W (putative))
- Usp1 (ubiquitin specific peptidase 1)
- Vip (vasoactive intestinal polypeptide)
- Vipr2 (vasoactive intestinal peptide receptor 2)
- Vrk1 (vaccinia related kinase 1)
- Wdr11 (WD repeat domain 11)
- Wwox (WW domain-containing oxidoreductase)
- Xpa (xeroderma pigmentosum, complementation group A)
- Ybx3 (Y box protein 3)
- Ythdf2 (YTH N6-methyladenosine RNA binding protein 2)
- Zbtb16 (zinc finger and BTB domain containing 16)
- Zfp296 (zinc finger protein 296)
- Zfp384 (zinc finger protein 384)

Set: MP_SEMINIFEROUS_TUBULE_DEGENERATION
a retrogressive impairment of function or destruction of the tubules in the testes where spermatogenesis occurs
Exact source: MP:0001154
